Organism: Mus musculus
Source: miEAA, miRTarBase mature

microRNAs (16):
- mmu-miR-128-3p
- mmu-miR-27b-3p
- mmu-miR-466i-3p
- mmu-miR-452-3p
- mmu-miR-329-3p
- mmu-miR-344f-5p
- mmu-miR-27a-3p
- mmu-miR-761
- mmu-miR-214-3p
- mmu-miR-669k-3p
- mmu-miR-3065-5p
- mmu-miR-669h-3p
- mmu-miR-466f-3p
- mmu-miR-362-3p
- mmu-miR-541-5p
- mmu-miR-425-5p

microRNA set: Csnk1e
